Transcription factor: HOXC13 (homeobox C13)
Species: Homo sapiens
Database: ChEA3 tissue library, osteoblast
Content: genes co-expressed with the factor in samples of this tissue

Co-expressed genes (299):
HOXD13, LYPD3, TBX4, SALL1, AL078584.1, TBX5, OLFM4, F10, TCIM, TNFAIP2, OR13C2, FOXF1, GPRC5B, SFRP1, ANO4, BATF2, RP11-78F17.3, SNX19P2, TWIST2, HOXD12, CLIC6, PRIMA1, HLA-H, SOCS1, OTULINL,
TBX3, CNNM1, EIF4BP2, ISL2, CTD-2545G14.7, SIM1, MEIS1, CHRM2, CFAP126, FOXF2, RAB3D, ALDH1A1, HELZ2, LINC02572, PCDH8, ISL1, SOD3, S1PR3, PSG9, CD79B, ACVRL1, MASP1, ECEL1P2, AC018738.2, STAT5B,
ADCY3, COL7A1, PLEKHA6, RGL3, TERT, CRABP1, RIPOR3, RP3-509I19.1, DKK1, TLE1, PRDM8, ZNF519P3, ACKR4, LMTK3, SLC27A2, SORBS1, AC114755.3, ATXN7L2, SHC3, ADM, EPHB6, PISD, OR7E4P, OSR2, ADH1B,
SYPL2, CPXM2, BRINP2, OAF, IRAK3, LGALS9, PDZK1IP1, PRKG2, DAB1, SERPINH1P1, ECE1, MAB21L1, REXO1L2P, CIMAP1B, CLDN11, SAA2-SAA4, CLDN7, MATN2, BHLHE22, SHOX2, HLA-C, ZNF703, CEBPB, CPSF1, APOD,
SERINC2, RPL3P2, SLC39A8, CDC42EP4, ARID3A, PGM5P4, C3, SOD2, TNFSF13B, ADAM33, STRA6, REPIN1, XXBAC-BPG246D15.9, TRABD2A, IL4I1, GRK5, PRR5, GLDN, SCRIB, FBLN2, KCNQ3, GPR153, RASL11A, TTTY25P, NYNRIN,
CTA-351J1.1, APCDD1, CHRDL1, PBX4, GLRXP3, CORO6, C1QTNF1, HSPB3, HOXC11, IRS2, WNT2, PGS1, PLCH1, CYP7B1, CSF3, SECTM1, ZNF536, TOP3B, MAGEC2, PRSS59P, CYP19A1, PTK2B, IL15RA, C22orf15, MYLKP1,
CLDN23, IRF2BPL, SAA2, SLC10A6, SLC26A6, EDNRB, TDRD10, ADH1A, PRLR, HCG4P11, MLLT6, RP11-589F5.4, PGM5, HSD11B1, CHKB-CPT1B, JAK3, STOM, AGRN, UNC93B2, SIRPAP1, PIM3, LDB1, TRANK1, SHOX, PIDD1,
RPL36A-HNRNPH2, XPC, GJD3, SNCAIP, RASL11B, RP1-4G17.5, TLNRD1, CEBPD, CH17-478G19.2, FBLN1, HPSE2, SAFB2, PBX2, OGFR, SLC22A4, CTD-2410N18.5, GLUL, OBSL1, PSG10P, ADGRD1, ATP5F1EP2, PCDH8P1, CLU, AC069368.3, RP11-461G12.2,
PITX1, PTCH1, GRTP1, CTD-2576F9.1, MGAT1, KRT8P48, TYMP, DPT, ZDHHC23, CSF1, YPEL4, ZC3H4, POM121L7P, CBX7, ZNF775, TSPOAP1, MBL1P, RPL26P3, UNC93B1, CP, MSMP, RP11-15E1.6, AGTRAP, DENND2D, RP11-111F16.2,
FAM167B, RSPO4, CD1D, GPX1P2, SLC16A5, RP11-44N12.4, GRAMD1A, RP11-169K16.8, RASL12, HLA-B, MBL3P, PNPLA2, TNIP2, EEF1A1P10, POU2AF3, TCF21, FGF20, IRX1, STK24P1, CASP1, NAMPTP1, RP13-88F20.1, UPF1, FYB1, CNN2P1,
STK11, NYAP1, SAP25, ASTN1, IFI6, CLUHP1, CTD-2230M5.3, DEFB129, KRTAP13-6P, MED15P4, NDUFA5P8, RP11-715L17.1, RPL7AP12, TIMM17BP1, TRIM51DP, OR7D4, HNRNPA1P69, E2F4, SSTR1, CDC20P1, CLEC11A, CRTC1, RARRES1, TNFSF14, CHST7,
KRT38, IRX2-DT, POR, C1RL, C1R, KCNIP2, FAM167A, FAM162B, SERPING1, SAA4, ROM1, RGS2, RP11-1035H13.3, MARCHF10, CAPN3, CD7, AC002310.13, TMEM94, HOXC12, MTATP6P13, TBKBP1, SAFB, PSG3, ENGASE
